# NRSN2

Organism: Homo sapiens
Source: miEAA, NPInter mature

microRNAs (22):
hsa-miR-2115-3p, hsa-miR-516a-3p, hsa-miR-145-3p, hsa-miR-122-3p, hsa-miR-1269a, hsa-miR-3194-5p, hsa-miR-21-3p, hsa-miR-764, hsa-miR-2861, hsa-miR-508-3p, hsa-miR-149-3p, hsa-miR-520f-3p, hsa-miR-766-3p, hsa-miR-640, hsa-miR-485-3p, hsa-miR-873-5p, hsa-miR-331-3p, hsa-miR-4254, hsa-miR-22-3p, hsa-miR-1827, hsa-miR-516b-3p, hsa-miR-550a-5p
